bloodbrain
Homo sapiens, Harmonizome dataset GeneRIF Biological Term Annotations

Set type: biological term
Association: gene-biological term associations from literature-supported statements describing functions of genes
Measurement: association by literature curation

Genes (77):
PON1, SLC38A2, HIF1A, PDGFB, PLG, PLTP, PRKCB, NUAK2, TARDBP, SLCO1A2, SHH, NR1I2, LRP1, UTRN, SERPINF2, MIR320A, IL17A, ALB, FGF2, TYRO3, PLAT, TGFB1, SLC5A7, S1PR1, SLCO1C1,
TNF, ABCG2, APP, IL1B, OLR1, ITGA4, MMP2, CYP46A1, MCAM, VEGFA, SOD1, AQP4, PADI2, ITGB1, AGER, IRF3, TGFB2, IL6, GRK1, KRIT1, CLDN5, PLA2G4A, RAC1, CXCL12, AFM,
CYP2D6, TLR4, AGRN, ABCC1, SLC22A2, ABCG4, CAV1, PROS1, SLC2A1, SH3GL2, MPO, CCL2, MMP9, SELPLG, FAS, ABCB1, CD163, PRNP, EDN1, APOE, CASP8, PRL, DMD, MAPK14, PRKCA,
SLC22A1, KCNK2
